GO term: negative regulation of cilium assembly
Species: Xenopus laevis
Database: Gene Ontology annotations
Description: Any process that stops, prevents or reduces the frequency, rate or extent of cilium assembly.
Identifier: GO:1902018
Synonyms: down regulation of ciliogenesis; down regulation of cilium assembly; down-regulation of ciliogenesis; down-regulation of cilium assembly; downregulation of ciliogenesis; downregulation of cilium assembly
Parent terms: is a negative regulation of plasma membrane bounded cell projection assembly; is a regulation of cilium assembly; is a negative regulation of organelle assembly
Regulates: negatively regulates cilium assembly
Aspect: biological process
Evidence codes: ISS sequence or structural similarity

Genes annotated directly (1):
- odf2l.L (outer dense fiber of sperm tails 2-like L homeolog): acts upstream of or within, ISS
